Gene set: bach1
Species: Homo sapiens
Database: Harmonizome dataset GeneRIF Biological Term Annotations
Description: BTB and CNC homology 1, basic leucine zipper transcription factor 1. This gene encodes a transcription factor that belongs to the cap'n'collar type of basic region leucine zipper factor family (CNC-bZip). The encoded protein contains broad complex, tramtrack, bric-a-brac/poxvirus and zinc finger (BTB/POZ) domains, which is atypical of CNC-bZip family members. These BTB/POZ domains facilitate protein-protein interactions and formation of homo- and/or hetero-oligomers. When this encoded protein forms a heterodimer with MafK, it functions as a repressor of Maf recognition element (MARE) and transcription is repressed. Multiple alternatively spliced transcript variants have been identified for this gene. [provided by RefSeq, May 2009] (NCBI Entrez Gene Database, 571)
Set type: biological term
Association: gene-biological term associations from literature-supported statements describing functions of genes
Measurement: association by literature curation

Genes (76):
ADAMTS17, AFG3L1P, ALDOA, ANXA2P2, BACH1, BCL2L11, BICDL1, BRCA1, BRCA2, BRIP1, CALM1, CDK6, CFAP74, CLSTN1, COPS6, CTSL, CXCR3, CYRIB, EWSR1, FBXL17, FGF1, FTH1, FTL, GCLC, GCLM,
GPI, HMMR, HMOX1, HTRA3, IFRD1, ITPR2, KEAP1, KIAA1549, LRRC8D, MAFG, MAFK, MAPT, ME1, MIR122, MIR155, MIR196A1, MXRA8, NFE2L2, NPRL3, NQO1, NQO2, NUP153, PEBP1, PEDS1, PHLDA2,
PSAP, RHBDD3, SDC3, SEMA3E, SLC25A10, SLC48A1, SLC7A11, SLC9A9, SLX4IP, SMARCA4, SQSTM1, SSC4D, ST8SIA2, SYNJ2, TEX19, TFE3, TKT, TNFAIP2, TNFRSF1A, TOPBP1, TRIM56, TTC23, VTRNA1-1, VTRNA1-2, XPO1,
ZNF3
